K11-linked deubiquitinase activity
Mus musculus, Gene Ontology annotations

Hydrolysis of a ubiquitin unit from a ubiquitinated protein linked via the Lys11 residue of ubiquitin.

Identifier: GO:0180017
Parent terms: is a deubiquitinase activity
Aspect: molecular function
Evidence codes: ISO sequence orthology; ISS sequence or structural similarity

Genes annotated directly (1):
- Usp9x (ubiquitin specific peptidase 9, X chromosome): enables, ISS; ISO
